nuclear type mitochondrial complex I deficiency 3
Caenorhabditis elegans, Alliance of Genome Resources disease annotations

A nuclear type mitochondrial complex I deficiency that has material basis in homozygous or compound heterozygous mutation in the NDUFS7 gene on chromosome 19p13.3.

Identifier: DOID:0112093
Synonyms: MC1DN3; NDUFS7-RELATED CONDITION
Parent terms: is a autosomal recessive disease; is a nuclear type mitochondrial complex I deficiency
Evidence codes: IEA electronic annotation

Associated genes (1):
- nduf-7 (putative NADH dehydrogenase): implicated via orthology, IEA based on ND-20 (Dme), NDUFS7 (Hsa)
